GO term: positive regulation of cytoplasmic mRNA processing body assembly
Species: Saccharomyces cerevisiae S288C
Database: Gene Ontology annotations
Description: Any process that increases the rate, frequency, or extent of the aggregation, arrangement and bonding together of proteins and RNA molecules to form a cytoplasmic mRNA processing body.
Identifier: GO:0010606
Parent terms: is a regulation of cytoplasmic mRNA processing body assembly; is a positive regulation of organelle assembly
Regulates: positively regulates P-body assembly
Aspect: biological process
Evidence codes: IEA electronic annotation; IGI genetic interaction; IMP mutant phenotype

Genes annotated directly (4):
- PKH1 (serine/threonine protein kinase PKH1): involved in, IGI with PKH2 PMID:21163942; IEA
- PKC1 (protein kinase C): involved in, IMP PMID:21163942
- PKH2 (serine/threonine protein kinase PKH2): involved in, IGI with PKH1 PMID:21163942; IEA
- CAF20 (Caf20p): involved in, IMP PMID:18182159
